GO term: AUG codon-amino acid adaptor activity
Species: Drosophila melanogaster
Database: Gene Ontology annotations
Description: A triplet codon-amino acid adaptor activity that recognizes an AUG codon.
Identifier: GO:0033436
Synonyms: ATG codon-amino acid adaptor activity
Parent terms: is a triplet codon-amino acid adaptor activity
Aspect: molecular function
Evidence codes: ISM sequence model

Genes annotated directly (13):
- tRNA:iMet-CAT-1-3 (transfer RNA:initiator Methionine-CAT 1-3): enables, ISM PMID:26673694
- tRNA:Met-CAT-2-1 (transfer RNA:Methionine-CAT 2-1): enables, ISM PMID:26673694
- tRNA:iMet-CAT-1-5 (transfer RNA:initiator Methionine-CAT 1-5): enables, ISM PMID:26673694
- mt:tRNA:Met-CAT (mitochondrial transfer RNA:Methionine-CAT): enables, ISM PMID:18957446
- tRNA:iMet-CAT-1-4 (transfer RNA:initiator Methionine-CAT 1-4): enables, ISM PMID:26673694
- tRNA:iMet-CAT-1-1 (transfer RNA:initiator Methionine-CAT 1-1): enables, ISM PMID:26673694
- tRNA:iMet-CAT-1-2 (transfer RNA:initiator Methionine-CAT 1-2): enables, ISM PMID:26673694
- tRNA:Met-CAT-1-4 (transfer RNA:Methionine-CAT 1-4): enables, ISM PMID:26673694
- tRNA:Met-CAT-1-2 (transfer RNA:Methionine-CAT 1-2): enables, ISM PMID:26673694
- tRNA:Met-CAT-1-3 (transfer RNA:Methionine-CAT 1-3): enables, ISM PMID:26673694
- tRNA:iMet-CAT-2-1 (transfer RNA:initiator Methionine-CAT 2-1): enables, ISM PMID:26673694
- tRNA:Met-CAT-1-1 (transfer RNA:Methionine-CAT 1-1): enables, ISM PMID:26673694
- tRNA:Met-CAT-1-5 (transfer RNA:Methionine-CAT 1-5): enables, ISM PMID:26673694
